Gene list: STROMAL 1 DLBCL SURVIVAL PREDICTOR
Species: Homo sapiens
Database: SignatureDB (Staudt laboratory)

Genes (267):
- ABCC3
- ABI3BP
- ACTA2
- ACTN1
- ADAM12
- ADAMDEC1
- AZIN2
- ADRA2A
- AEBP1
- AFAP1
- ALPK2
- ANGPTL2
- SOWAHC
- ANTXR1
- ANTXR2
- APOC1
- APOE
- ARRDC4
- ASAP2
- BACE1
- BGN
- BNC2
- LRMDA
- COXFA4L3
- C1orf54
- C1QTNF5
- C1R
- C1S
- MIMS2
- C3
- ZBED10P
- TCIM
- CALD1
- CAPG
- CCDC80
- CD109
- CD84
- CDH11
- CEBPA
- CERCAM
- CGNL1
- CHI3L1
- CHIT1
- CHN1
- CLEC11A
- CLU
- CNN3
- CNRIP1
- COL13A1
- COL16A1
- COL1A1
- COL1A2
- COL5A1
- COL5A2
- COL6A2
- COL6A3
- COL8A2
- COX7A1
- CRIP2
- CSF2RA
- CSRP2
- CSTA
- CCN2
- CTHRC1
- CTNND1
- CTSK
- CXCL14
- CYP27A1
- CCN1
- DCN
- DDR2
- DLC1
- DNM1
- DPYSL3
- DSC2
- DST
- DZIP1
- EDIL3
- EDNRA
- EFEMP2
- EHF
- EML1
- EMP2
- FAM114A1
- FAP
- FAT1
- FBN1
- FERMT2
- FN1
- FPR3
- FRMD6
- FSTL1
- GABARAPL1
- GABARAPL3
- GAS2L1
- GEM
- GFPT2
- GJA1
- GLIS2
- GLT8D2
- GPNMB
- ADGRA2
- GPR157
- GPR176
- GPX8
- GSN
- GXYLT2
- HBEGF
- HEG1
- HEPH
- HMCN1
- HMGN2P46
- HS3ST3A1
- HSPB8
- HSPG2
- HTRA1
- IFNGR1
- IGDCC4
- IL18
- IL1R1
- IL7R
- INHBA
- ISLR
- ITGAV
- ITGAX
- ITGB2
- ITGB5
- ITIH5
- ANOS1
- KDELR3
- KITLG
- LAMA4
- LAMB2
- LAMB3
- LAMP2
- LARP6
- LGALS1
- LOC100132891
- LOC100505881
- LOC100506621
- LOC100509072
- LOXL1
- LPAR1
- LRP12
- LRRC15
- LTBP2
- LUM
- LYZ
- MAFF
- MCC
- MEGF6
- MFAP2
- MFGE8
- MICAL2
- MICALL2
- MITF
- MMP14
- MMP2
- MMP9
- MPPE1
- MRC2
- MREG
- MSRB3
- MXRA5
- MXRA8
- MYLK
- MYO1B
- NAV2
- NHS
- NRIP1
- NXN
- OBSL1
- OLFML1
- PAPLN
- PAPSS2
- PARVA
- PCOLCE
- PDGFC
- PDLIM3
- PDLIM4
- PDPN
- PKD2
- PKDCC
- PLAU
- PLK2
- PLOD2
- PLXND1
- PMEPA1
- PMP22
- POSTN
- PLPP1
- PLPP3
- PPIC
- PPP4R2
- PRRX1
- PRSS23
- PTGDS
- PTGFRN
- PTPN14
- PTPN21
- PTPRF
- PTPRK
- PTPRM
- PTTG1IP
- RAB32
- RARRES1
- RARRES2
- RBP5
- RCN3
- RELL1
- ROBO1
- RSPO3
- RTN1
- SCARA3
- SCARA5
- SDC2
- SDK1
- SELENOM
- SEMA5A
- SERPINF1
- SERPINH1
- SFXN3
- SLC27A1
- SLC29A3
- SMOC2
- SNX7
- SPARC
- SPSB1
- DENND2B
- SULF1
- SULT1C2
- SVIL
- TAGLN
- TDO2
- TEAD1
- TFEC
- TGFB1I1
- THBS1
- THBS2
- THY1
- TIMP2
- TMEM119
- TMEM150C
- STING1
- TMEM204
- TMEM47
- TNFRSF12A
- TPBG
- TPM1
- TSC22D1
- TSPAN6
- TTYH2
- TUSC1
- UACA
- UNC5B
- VCAN
- VEGFC
- VGLL3
- VNN1
- CCN4
- WLS
- WNT2
- YAP1
- ZCCHC24
- ZFPM2
- ZNF503
- ZNF521
